# negative regulation of glycogen (starch) synthase activity

Organism: Homo sapiens
Source: Gene Ontology annotations
Aspect: biological process
Evidence codes: TAS traceable author statement

Any process that stops, prevents or reduces the frequency, rate or extent of glycogen (starch) synthase activity.

Genes annotated directly (1):
- GSK3B (glycogen synthase kinase 3 beta): involved in, TAS PMID:19366350

Identifier: GO:2000466
Synonyms: negative regulation of glycogen (starch) synthetase activity; negative regulation of UDP-glucose-glycogen glucosyltransferase activity; negative regulation of UDP-glucose:glycogen 4-alpha-D-glucosyltransferase activity; negative regulation of UDP-glycogen synthase activity; negative regulation of UDPG-glycogen synthetase activity; negative regulation of UDPG-glycogen transglucosylase activity
Parent terms: is a negative regulation of catalytic activity; is a regulation of glycogen (starch) synthase activity
